Organism: Homo sapiens
Source: CellMarker 2.0
Tissue: Brain
Condition: Glioblastoma

Marker genes (2):
- CD33 (CD33 molecule): experiment (PMID 34836966)
- CD14 (CD14 molecule): experiment (PMID 34836966)

Cell type: Myelo-monocytic cell, Brain, Glioblastoma
Papers: Neoadjuvant PD-1 blockade induces T cell and cDC1 activation but fails to overcome the immunosuppressive tumor associated macrophages in recurrent glioblastoma. Nature communications 2021 (PMID 34836966)
